GOBP_REGULATION_OF_INFLAMMATORY_RESPONSE
Mus musculus, MSigDB 2026.2.Mm, GO biological process

regulation of inflammatory response

Exact source: GO:0050727

Members (435):
1700017B05Rik Abcc1 Abhd12 Abr Ace2 Acod1 Acp5 Ada Adam8 Adamts12 Adcyap1 Adipoq Adora1 Adora2a Adora2b Adora3 Ager Agt Ahr Ahsg Aim2 Akna Alox15 Alox5 Alox5ap
Anxa1 Aoah Aoc3 Apoa1 Apoe App Arel1 Armh4 Arnt Ash1l Atm Bap1 Bcl6 Bcl6b Bcr Brd4 Bst1 Btk C1qtnf12 C1qtnf3 C2cd4a C2cd4b C3 Calhm2 Camk2n1
Casp1 Casp12 Casp3 Casp4 Casp8 Ccl1 Ccl24 Ccl3 Ccl5 Ccl7 Ccn3 Ccn4 Ccr1 Ccr1l1 Ccr2 Ccr5 Ccr7 Cd200 Cd200l1 Cd200r1 Cd200r2 Cd200r3 Cd200r4 Cd24a Cd276
Cd28 Cd33 Cd44 Cd47 Cd69 Cd81 Cdh5 Cebpa Cebpb Celf1 Chrna7 Clcf1 Clec12a Clec16a Clock Cma1 Cnr1 Csf1r Cst7 Ctla2a Ctsc Ctss Cx3cl1 Cx3cr1 Cxcl17
Cyld Cyp19a1 Dagla Daglb Ddt Dhx9 Dicer1 Dnase1 Dnase1l3 Drosha Dsg2 Duoxa1 Duoxa2 Dusp10 Ednrb Elf4 Enpp3 Esr1 Ets1 Extl3 F12 Fabp4 Fam76b Fanca Fancd2
Fbxl2 Fcer1a Fcer1g Fcgr1 Fcgr2b Fcgr3 Fem1a Fem1al Ffar2 Ffar3 Ffar4 Fndc4 Foxf1 Foxp1 Foxp3 Fpr2 Fut7 Fxr1 Gata3 Gba1 Gbp2 Gbp2b Gbp3 Gbp5 Ggt1
Ghrl Ghsr Git1 Gm45837 Gm5849 Gna14 Gper1 Gpr17 Gpr31b Gpr4 Gps2 Gpsm3 Gpx1 Gpx2 Grn Gsdmd Gstp1 Gzmk Hamp Hgf Hpse Hspa4 Htr2a Hyal2 Ido1
Ier3 Ifi207 Ifi35 Ifnb1 Ifng Igf1 Ighe Ighg1 Ighg2b Ighg2c Ighg3 Igtp Il10 Il10ra Il12b Il13 Il16 Il17a Il17ra Il17rb Il18 Il1b Il1r1 Il1rl1 Il1rl2
Il2 Il20rb Il22 Il22b Il22ra1 Il22ra2 Il2ra Il33 Il4 Il6 Ins1 Ins2 Irf3 Irgm1 Irgm2 Isl1 Jak2 Kars1 Kcnn4 Krt1 Lacc1 Lbp Ldlr Letmd1 Lgals1
Lgals2 Lgals9 Lilra5 Lpcat3 Lpl Lrfn5 Lrp1 Lrrc19 Lrrk2 Lta Lyn Macir Map3k8 Mapk1 Mapk13 Mapk3 Mas1 Mcph1 Mdk Mefv Metrnl Mfhas1 Mgll Mir147 Mir7578
Mkrn2 Mmp8 Muc19 Mvk Myd88 Napepld Ncf1 Ndfip1 Nek7 Nfatc1 Nfe2l1 Nfkb1 Nfkbia Nfkbiz Ninj1 Nkg7 Nlrc3 Nlrp10 Nlrp12 Nlrp14 Nlrp1a Nlrp1b Nlrp3 Nlrp4a Nlrp4b
Nlrp4c Nlrp4e Nlrp4f Nlrp5 Nlrp6 Nlrp9a Nlrp9b Nlrp9c Nlrx1 Nmi Nod2 Npy Npy1r Npy5r Nr1d1 Nr1d2 Nr1h2 Nr1h3 Nr1h4 Nr1h5 Nr4a3 Nr5a2 Nt5e Nupr1 Osm
Otulin Park7 Pbk Pdcd10 Pdcd4 Pde5a Pf4 Pglyrp1 Pglyrp2 Pik3ap1 Pik3cg Pla2g10 Pla2g2d Pla2g3 Pla2g5 Plcg2 Pmp22 Pomc Ppara Pparg Ppp1r13l Prkca Prkcd Prmt2 Prnp
Proc Psma1 Psma6 Psmb4 Ptger3 Ptger4 Ptges Ptgis Ptgs2 Ptpn2 Ptpn6 Pycard Rabgef1 Rb1 Reg3a Reg3g Rela Rhbdd3 Rictor Ripk1 Rora Rps19 S100a8 S100a9 Sbno1
Sbno2 Scgb1a1 Selenos Sema7a Serpine1 Setd4 Setd6 Sharpin Shpk Siglece Siglecg Siglech Sirpa Slamf8 Slc39a8 Slc7a2 Smad3 Smpdl3b Snca Snx4 Socs3 Socs5 Sod1 Spata2 Sphk1
Spn Stap1 Stat3 Stat5a Stat5b Sting1 Stk39 Sucnr1 Syk Syt11 Tac1 Tafa3 Tbc1d23 Tff2 Tgfb1 Tlr2 Tlr3 Tlr4 Tlr6 Tlr7 Tlr9 Tmsb4x Tnc Tnf Tnfaip3
Tnfaip6 Tnfaip8l2 Tnfrsf11a Tnfrsf1a Tnfrsf1b Tnfsf11 Tnfsf18 Tnfsf4 Tnip1 Tradd Traf1 Traf2 Trem2 Trex1 Trim45 Trim65 Trpv4 Tslp Ttbk1 Ttc1 Tyro3 Uaca Ubac2 Ufl1 Usp18
Vamp8 Vps35 Wfdc1 Wnt5a Xcl1 Zbp1 Zdhhc5 Zdhhc9 Zfp36 Zp3
